Organism: Homo sapiens
Source: Harmonizome dataset GO Cellular Component Annotations 2023
Set type: cellular component
Association: gene-cellular component associations from curated gene annotations
Measurement: association by literature curation

Genes (82):
- MACF1 (microtubule actin crosslinking factor 1)
- RTN2 (reticulon 2)
- KRT75 (keratin 75)
- EVPL (envoplakin)
- SAP30BP (SAP30 binding protein)
- KRT10 (keratin 10)
- KRT36 (keratin 36)
- NR1I2 (nuclear receptor subfamily 1 group I member 2)
- TLK2 (tousled like kinase 2)
- NES (nestin)
- PKN2 (protein kinase N2)
- EXD2 (exonuclease 3'-5' domain containing 2)
- CLIP1 (CAP-Gly domain containing linker protein 1)
- ING4 (inhibitor of growth family member 4)
- BBLN (bublin coiled coil protein)
- HOXA13 (homeobox A13)
- PKP2 (plakophilin 2)
- USP10 (ubiquitin specific peptidase 10)
- ZBTB35 (zinc finger and BTB domain containing 35)
- HLA-DRB1 (major histocompatibility complex, class II, DR beta 1)
- KRT14 (keratin 14)
- NEFL (neurofilament light chain)
- PLEC (plectin)
- NDOR1 (NADPH dependent diflavin oxidoreductase 1)
- SYNE2 (spectrin repeat containing nuclear envelope protein 2)
- DES (desmin)
- CTNS (cystinosin, lysosomal cystine transporter)
- HSDL1 (hydroxysteroid dehydrogenase like 1)
- NOL9 (nucleolar protein 9)
- BFSP2 (beaded filament structural protein 2)
- S100A8 (S100 calcium binding protein A8)
- DISC1 (DISC1 scaffold protein)
- DDX60 (DExD/H-box helicase 60)
- PKP1 (plakophilin 1)
- NEFM (neurofilament medium chain)
- BFSP1 (beaded filament structural protein 1)
- KRT4 (keratin 4)
- PFDN5 (prefoldin subunit 5)
- GFAP (glial fibrillary acidic protein)
- CARMIL2 (capping protein regulator and myosin 1 linker 2)
- MDN1 (midasin AAA ATPase 1)
- PHLDB2 (pleckstrin homology like domain family B member 2)
- KRT13 (keratin 13)
- KRT17 (keratin 17)
- EPPK1 (epiplakin 1)
- DTNA (dystrobrevin alpha)
- CLK3 (CDC like kinase 3)
- KRT80 (keratin 80)
- KRT20 (keratin 20)
- SYCE1L (synaptonemal complex central element protein 1 like)
- SYNM (synemin)
- PJA2 (praja ring finger ubiquitin ligase 2)
- STON1 (stonin 1)
- KRT5 (keratin 5)
- CCT8 (chaperonin containing TCP1 subunit 8)
- KRT76 (keratin 76)
- KRT3 (keratin 3)
- KRT8 (keratin 8)
- KRT7 (keratin 7)
- KRT2 (keratin 2)
- PRKCE (protein kinase C epsilon)
- SESTD1 (SEC14 and spectrin domain containing 1)
- PPL (periplakin)
- KRT18 (keratin 18)
- RAD51 (RAD51 recombinase)
- VIM (vimentin)
- MTRR (5-methyltetrahydrofolate-homocysteine methyltransferase reductase)
- NCKIPSD (NCK interacting protein with SH3 domain)
- SLC1A4 (solute carrier family 1 member 4)
- PNN (pinin, desmosome associated protein)
- MICAL1 (microtubule associated monooxygenase, calponin and LIM domain containing 1)
- SMARCA2 (SWI/SNF related BAF chromatin remodeling complex subunit ATPase 2)
- PRPH (peripherin)
- BCAS3 (BCAS3 microtubule associated cell migration factor)
- KRT6A (keratin 6A)
- MMP14 (matrix metallopeptidase 14)
- DST (dystonin)
- SLC1A6 (solute carrier family 1 member 6)
- PSMD10 (proteasome 26S subunit, non-ATPase 10)
- DSP (desmoplakin)
- KRT16 (keratin 16)
- INA (internexin neuronal intermediate filament protein alpha)

Gene list: intermediate filament cytoskeleton
Cytoskeletal structure made from intermediate filaments, typically organized in the cytosol as an extended system that stretches from the nuclear envelope to the plasma membrane. Some intermediate filaments run parallel to the cell surface, while others traverse the cytosol; together they form an internal framework that helps support the shape and resilience of the cell. (Gene Ontology, GO_0045111)
Link: http://amigo.geneontology.org/amigo/term/GO:0045111
